# MP_THIN_RETINA_GANGLION_LAYER

Organism: Mus musculus
Source: MSigDB 2026.2.Mm, Mammalian Phenotype Ontology

reduced thickness of the innermost nuclear layer of the retina, which contains neurons that project axons through the optic nerve to the brain

Members (15):
- Barhl2 (BarH like homeobox 2)
- Bmp4 (bone morphogenetic protein 4)
- Ccnd1 (cyclin D1)
- Elp1 (elongator complex protein 1)
- Fst (follistatin)
- Hr (Hr, lysine demethylase and nuclear receptor corepressor)
- Lama1 (laminin, alpha 1)
- Mettl23 (methyltransferase like 23)
- Opa3 (optic atrophy 3)
- Optn (optineurin)
- Pax2 (paired box 2)
- Pde6b (phosphodiesterase 6B, cGMP, rod receptor, beta polypeptide)
- Pou4f2 (POU domain, class 4, transcription factor 2)
- Rbp4 (retinol binding protein 4, plasma)
- Rpl24 (ribosomal protein L24)

Exact source: MP:0008507
